Organism: Rattus norvegicus
Source: miEAA, miRBase Seed family mature

microRNAs (1):
- rno-miR-3557-5p

microRNA set: CCUUCUG
